Organism: Homo sapiens
Source: Harmonizome dataset dbGAP Gene-Trait Associations
Set type: trait
Association: gene-trait associations curated from genetic association studies
Measurement: genetic association by data aggregation from genome-wide association and other genetic association studies

Genes (1):
- DDC (dopa decarboxylase)

Gene list: Malaria
A protozoan disease caused in humans by four species of the PLASMODIUM genus: PLASMODIUM FALCIPARUM; PLASMODIUM VIVAX; PLASMODIUM OVALE; and PLASMODIUM MALARIAE; and transmitted by the bite of an infected female mosquito of the genus ANOPHELES. Malaria is endemic in parts of Asia, Africa, Central and South America, Oceania, and certain Caribbean islands. It is characterized by extreme exhaustion associated with paroxysms of high FEVER; SWEATING; shaking CHILLS; and ANEMIA. Malaria in ANIMALS is caused by other species of plasmodia.. Malaria is a parasitic disease characterized as a vector-borne arthropod infectious acute or chronic disease caused by the presence of sporozoan parasites of the genus Plasmodium in the red blood cells, transmitted from an infected to an uninfected individual by the bite of anopheline mosquitoes, and characterized by periodic attacks of chills and fever that coincide with mass destruction of blood cells and the release of toxic substances by the parasite at the end of each reproductive cycle. Occurrance is widespread in tropical and subtropical regions, including parts of the Americas, Asia, and Africa.|A protozoan infection caused by the genus Plasmodium. There are four species of Plasmodium that can infect humans: Plasmodium falciparum, vivax, ovale, and malariae. It is transmitted to humans by infected mosquitoes. Signs and symptoms include paroxysmal high fever, sweating, chills, and anemia.|An Aconoidasida infectious disease characterized as a vector-borne infectious disease caused by the presence of protozoan parasites of the genus Plasmodium in the red blood cells, transmitted from an infected to an uninfected individual by the bite of anopheline mosquitoes, and characterized by periodic attacks of chills and fever that coincide with mass destruction of blood cells and the release of toxic substances by the parasite at the end of each reproductive cycle. (Experimental Factor Ontology, EFO_0001068)
